GO term: single-stranded DNA exodeoxyribonuclease activity
Species: Caenorhabditis elegans
Database: Gene Ontology annotations
Description: Catalysis of the sequential cleavage of mononucleotides from a free 5' or 3' terminus of a single-stranded DNA molecule.
Identifier: GO:0008297
Parent terms: is a DNA exonuclease activity, producing 5'-phosphomonoesters
Child terms with annotated genes: single-stranded DNA 3'-5' DNA exonuclease activity (5); single-stranded DNA 5'-3' DNA exonuclease activity (1)
Aspect: molecular function
Evidence codes: IEA electronic annotation

Genes annotated directly (1):
- C27H6.9 (Mitochondrial genome maintenance exonuclease 1): enables, IEA

Further genes annotated to more specific terms (5):
- mut-7 (Exonuclease mut-7)
- pole-1 (DNA polymerase epsilon catalytic subunit)
- polg-1 (DNA-directed DNA polymerase)
- Y57A10A.13 (3'-5' exonuclease domain-containing protein)
- ZK1098.3 (uncharacterized protein)
